Gene list: venous insufficiency
Species: Homo sapiens
Database: Harmonizome dataset HPO Gene-Disease Associations
Description: A vein disease that is characterized by impaired flow of blood through the veins. (Human Disease Ontology, DOID_10128)
Link: http://compbio.charite.de/hpoweb/showterm?id=HP:0005293
Set type: phenotype
Association: gene-phenotype associations by mapping disease genes to disease phenotypes
Measurement: association by data aggregation

Genes (27):
- ENG (endoglin)
- ATP7A (ATPase copper transporting alpha)
- COL3A1 (collagen type III alpha 1 chain)
- ARVCF (ARVCF delta catenin family member)
- FOXC2 (forkhead box C2)
- COL5A2 (collagen type V alpha 2 chain)
- PROS1 (protein S)
- AGGF1 (angiogenic factor with G-patch and FHA domains 1)
- PTEN (phosphatase and tensin homolog)
- HIRA (histone cell cycle regulator)
- TBX1 (T-box transcription factor 1)
- GP1BB (glycoprotein Ib platelet subunit beta)
- RASA1 (RAS p21 protein activator 1)
- FNBP4 (formin binding protein 4)
- SMOC1 (SPARC related modular calcium binding 1)
- GNAQ (G protein subunit alpha q)
- PROC (protein C, inactivator of coagulation factors Va and VIIIa)
- NDP (norrin cystine knot growth factor NDP)
- VHL (von Hippel-Lindau tumor suppressor)
- TNXB (tenascin XB)
- COL1A1 (collagen type I alpha 1 chain)
- SOX18 (SRY-box transcription factor 18)
- G6PC3 (glucose-6-phosphatase catalytic subunit 3)
- NOTCH3 (notch receptor 3)
- UFD1 (ubiquitin recognition factor in ER associated degradation 1)
- COMT (catechol-O-methyltransferase)
- COL5A1 (collagen type V alpha 1 chain)
